Gene list: actin filament capping
Species: Homo sapiens
Database: Harmonizome dataset GO Biological Process Annotations 2023
Description: The binding of a protein or protein complex to the end of an actin filament, thus preventing the addition, exchange or removal of further actin subunits. (Gene Ontology, GO_0051693)
Link: http://amigo.geneontology.org/amigo/term/GO_0051693
Set type: biological process
Association: gene-biological process associations from curated gene annotations
Measurement: association by literature curation

Genes (19):
ADD1 ADD2 ADD3 AVIL CAPG CAPZA1 CAPZA2 CAPZA3 CAPZB EPS8 FLII GSN SCIN SVIL TRIOBP TWF1 TWF2 VIL1 VILL
